Serpinb8
Mus musculus, miEAA, miRTarBase mature

microRNAs (4):
mmu-miR-329-3p, mmu-miR-362-3p, mmu-miR-466i-3p, mmu-miR-5101
